Organism: Homo sapiens
Source: GTRD 20.06 (part 6 of 6)
Method: at least one ChIP-seq meta-cluster of the factor in the promoter, -1000 to +100 bp from the transcription start site

Bound genes, continued:
MAP4 ARHGEF11 DUSP3 POLE CAPS2 SNORA9 SLC35E1 HIBCH ENSG00000234663 RALGDS KLK15 MT-TS1 LOC101929269 CCDC150 AL136181.1 ST3GAL6 AL049597.2 ENSG00000275033 TTC19 MDN1 SNIP1 JHY ENSG00000276302 NYAP1 AC006449.1
PKIG C19orf53 WDR55 LINC01962 PFKFB3-AS1 ZNF142 ELF4 CYP2U1 LINC00652 NMD3 RNF208 IDUA PARP15 COQ8B AC125494.1 CAPN1-AS1 LGALS8-AS1 NUP107 FAM234A DERL3 RERE FBXL15 TRAJ24 TINF2 SNX5
MRPS18A AC106871.1 ENSG00000267179 ARAP1 GRAMD1C MIR181B2 RP9P STXBP5-AS1 RCN1 NUMA1 EHHADH TALDO1 ENSG00000233058 PPP1R13L H3C7 ENSG00000228543 DZIP3 AC005632.3 RNU7-27P ABLIM1 IL3RA EMC1-AS1 ENSG00000145979 TMTC2 FRG1
SNORA13 AC135782.3 GATA3-AS1 ADISSP PIPOX ENSG00000258623 ENSG00000227653 ARHGEF25 AC116348.3 TNFRSF8 MAP2K5-DT SHMT2 FDX2 PCYT1B MEI1 BBC3 AP001453.1 SPG11 RNU7-7P LGR6 DEUP1 LINC02761 CROT AL596094.1 BCKDHB
ST3GAL3 ZCWPW1 UBLCP1 TFIP11 ACKR3 ENSG00000262810 INTS14 FBXL17 ZKSCAN1 MTOR PRPF39-DT STIM2-AS1 NAA10 ENSG00000255136 DNAI1 PES1 YTHDF3 ENSG00000260101 RAPGEF6 TXNDC11 LEMD3 ENSG00000270593 PMM1 ENSG00000206145 LIX1L-AS1
SLC1A4 FAABTP SRP14-DT NRL GAL3ST4 RIMBP3 LOC124900558 ZNF641 SLC35A4 ANKRD62 TMEM277P ENSG00000258777 INO80E KATNB1 TMEM105 DNMT3A GMFG SH3BP4 MPDU1-AS1 ANKFN1 CGRRF1 ENSG00000250474 ENSG00000258674 AFF4-DT PAXIP1
LRRC74B B3GALT9 HAUS7 ZNF236-DT ENSG00000255144 BLOC1S2 TJP2 NFATC4 SMKR1 TTC23L-AS1 DLEU2 DCK EIF4G2 U62631.1 C6orf47 MISFA KDM6A AC018653.1 STK25 POLR3B NAT9 ENSG00000277715 PLSCR2 LINC02851 PAK4
LBHD1 TMEM169 ZNF710 IFT172 CITED2 DDX54 SNORD35A ZNF280D ZNF572 MIR4659B SACK1E MRPL47 BAG6 RNASEH1 SAP18 EFHC1 NONO MIR4425 C8orf44 PSMB9 WDR46 ENSG00000254979 DTNA CD79A R3HDM4
LINC02363 RAB11FIP2 PRADX ECHDC3 C5AR1 PRSS29P LOC100507250 BCL6B DHX32 CFAP92 LRMDA GEMIN7 DEPP1 GINS4 SIDT2 SAYSD1 ASB2 ARHGAP12 RAB7B GOLGA3 FZD8 FCRL6 SCAF8 PDCD6IP SYN3
MIR8083 ABCF3 GKAP1 SGK3 ISY1-RAB43 H2AC21 ENSG00000103472 EIF2AK2 RNU4-2 GBA1LP CTDSP1 LOC101927793 ENSG00000274760 SAXO5 MCAM LMAN1L SLC35E2B COA3 AGTRAP GNPNAT1 ZNF680 ENSG00000276087 MRPS25 EPHB3 AC132872.3
AC009495.3 RIPK2 ENSG00000215790 NDUFB4 CCNG1 BPTF METTL13 NAP1L1 RPL37A MIR4466 CSF1 FKTN AP000894.4 DDX50 UBE2D4 AC083880.1 NRF1 ENSG00000273167 TCF25 PEX10 PARL ZNF321P LGI4 HEATR5A MTPAP
CALCRL PHKB MIR4692 VWCE LOC105370777 CLCNKB TRPV2 PPP1R3D PCYT1A COX20 DDX49 LYPLA1 PPIL3 GPSM2 IGFBP4 RAB3A GPAT3 TNK2 GLB1L S100A8 ZWINT LINC00964 WASHC5 AL049569.1 CDV3
EMX1 DSP TBCD KIF21A COG6 MYADM AQP10 SPATA31G1 SSNA1 ENSG00000265469 RGP1 ZFAND2A ENSG00000227946 SIPA1L1 WAPL AC024909.1 ANKZF1 EIF1AD MTRF1 RORA BRD10 CPEB3 AP001412.1 ZNF818P FGGY
TRIP4 ENSG00000226856 ATG16L2 AC011498.2 ACTR3 ENSG00000255267 KMT5A ENSG00000273189 ZNF488 AC025437.3 LOC124904522 ENSG00000178636 ENSG00000226864 RPS6KB2 CSTP2 HISLA ERG28 RPL7AP74 NMB FAM89B CCDC159 SEPSECS RASL11B DPEP1 CRELD1
ENSG00000239600 CUZD1 TPST1 DFFB CLEC2B PDGFB MOB3B MRPL12 PTPN4 NFE4 DGUOK ENSG00000272523 RRAD GLDC BEST2 ENSG00000231585 RLF DNAAF10 XIAP SSR4 MEX3D RHOC SMARCC1 CTBS AC121338.1
ZFAND4 PRKAR2A CRYBG3 AP3M1 DCAF16 HSPA1L TXNRD1 OTUD5 AL109945.1 CA5BP1 DDAH1 CDK10 ENSG00000267278 AL359878.1 EIF4EBP1 ITPR3 TMCC2 MOCS2 ZBTB2 TPM1 TMF1 CDC123 ENSG00000231881 LINC02610 TRAJ57
PPP1R12A RNF40 UBE2D1 ENSG00000255835 RPAIN ABITRAM ENSG00000239911 ACBD4 IGLV1-36 PITPNM1 TMEM198B ENSG00000205056 MARCHF10-DT SLITRK5 COXFA4 NUCLEOLIN CREB3L3 TCF4 AC008735.1 ENSG00000236352 RNU6-1084P TAF7 IFT38 FASTKD2 ENSG00000259687
PIAS1 ARVCF ENSG00000272969 TMEM131L ZNF771 CASP10 ENSG00000258539 MARK2 ENSG00000245112 ENSG00000276100 PRRX2-AS1 ENSG00000233410 PDGFRB UBE2B ELMO2 BIRC3 ENSG00000279164 PIGX KRTAP5-3 ATP6V1G2-DDX39B AAAS CXorf38 RPS26P21 SYCE1L NDUFB3
WWP2 GOLGA1 H4C4 ENSG00000283511 NCK1 TMSB4X PTGES LRRC8A NEAT1 XIRP2 PMF1-BGLAP AC099681.3 UBE2J1 KLF7 NTRK2 TCF24 PLCXD1 AKTIP TVP23B SGSM3 CST9LP2 OR4C3 OAZ2 SSR3 KCNH8
ENSG00000275468 CD93 LOC100129844 LRP3 TTC41P AVEN SEC14L1 GABPB2 PIM3 RBM4B FAM117A TGM2 ENSG00000280431 RTN3 RNU6-227P ENSG00000253126 ZNF606-AS1 ARID5B HSPA4L CPLX1 AC104564.5 ANKRD34A PLEKHB1 BNIP1 ENSG00000278454
IGLL1 NKX6-2 TRMT10C ENSG00000277830 S100A7A EXOSC1 ADD3-AS1 ENSG00000205018 JPX LDB3 CAPZA1 DCAF6 CNTRL ZNF511 PDK3 ENSG00000231770 MON1B KRTAP5-8 SOCS5 TRNAU1AP EBLN3P ADCK5 GBF1 ADAT3 YLPM1
LOC101929566 EPB41L2 CD248 CNN3 ZNF182 IGKV2-10 MIR6825 TTC21A SLC29A1 TLCD3B ENSG00000188280 LINC00863 IGKV2-4 SETD1B LOC105374901 AC016876.3 LOC124904642 ENSG00000214646 CPNE7 ENSG00000280277 RN7SL1 TEAD4 AC018766.1 POU2F3 AL022157.1
DNM2 CAPN3 MT-TR PATJ ENSG00000279333 ENSG00000228261 GCA ABRAXAS2 GATA3 ENSG00000227036 MLYCD ENSG00000257355 MED25 IL10RB BCAP29 FAAP20 MRPL30 TMEM106B ENSG00000279988 SPRING1 TPRA1 ENSG00000223745 YWHAB ENSG00000229228 PARP9
MRGPRX2 DCAF10 AC008686.1 SNHG32 DDX19A-DT EGLN2 CRADD ZCCHC17 MCM4 USP11 PATZ1 ELAPOR2 MYO1A ENSG00000279204 AC011468.5 PALM2 ENSG00000225808 ZMYM3 UBE2D2 ENSG00000260170 ENSG00000260572 RPL7AP33 PPM1K-DT RSL24D1 SLC6A20
NELFCD FMNL1 SLC39A3 WNT9A TNFSF4 RNF26 TRAF1 HNRNPK AC016773.1 PRPF40B SLC71A3P CD101-AS1 NKIRAS1 PATL1-DT ALOX15 HDAC10 AL139035.1 FBXL16 XRCC6 NISCH KIF3B ENSG00000278982 MIR185 CNIH3-AS2 LOC780529
ENSG00000282836 LAGE3 MIR210HG VIRMA-DT CTBP2 BTBD3 FANK1 RNVU1-15 TCP11L1 CIT RAPGEF4-AS1 LSM8 SUDS3 ENSG00000277188 IL17RB RNF139-DT ENSG00000226644 USP16 STK10 ENSG00000263343 RNF185 ENSG00000255819 IKBKB UBQLN2 RSU1
FABP3 ZFYVE1 TRIM2 ENSG00000232352 ZNF335 ADAM11 ENSG00000259641 TBPL1 NLE1 LINC01634 CHRNA1 TLK1 ENSG00000168852 PFN1 LIN7A LINC01511 S100A11 PANO1 SIK2 AC090844.2 MCM3AP TRIM58 CLMP Z82214.1 JAG1
ZDHHC24 GRK4 HS3ST1 RNASE7 ENSG00000204860 CPOX KLF11 SPRYD7 ENSG00000259375 AC007879.2 CCSAP SLC30A5 GIPC2 RN7SL185P SLC7A5 AC106739.1 AURKB IGHV6-1 STEAP1B-AS1 LOC124900193 RRAGD SGTB RNF115 AL050403.2 ZBTB39
TUBB4A VPS13B-DT LINC02579 IFRD2 SYAP1 ENSG00000249249 UBE2E3 LOC100287290 IGF1R ZBTB7B FMNL3 IQCE DPF2 PARM1 SEC24A AC098614.1 NIPAL1 MMP28 AMZ2P1 MED10 OMA1 HCCS-DT BMPR2 ENSG00000248587 TMEM8B
FAM161A HILPDA AL136982.7 ENSG00000280414 DCAF17 DNAJC6 ENSG00000261595 ENSG00000244239 SLC5A2 ENSG00000250938 TOR3A ENSG00000259096 GTPBP6 RN7SL698P LAMB1 GUCY2D RAB4A-AS1 IDH1-AS1 DENND2A GON4L ARRDC2 ENSG00000273154 AIP IQGAP3 TSEN15
ZNF10 AC145207.2 ADCY3 SLC12A2-DT CASP1 GORASP1 LINC02722 ASAH1 SEPTIN11 LINC01353 SLC38A10 PDE7A HAUS4 BTF3 CAMK2B ENSG00000188223 POLN SLC9B1 AC006511.4 NDUFC1 ENSG00000204422 EDN1 SP9 CASC2 PSD
AC011498.6 ZZZ3 KMT2D PPIB CHRNG EEF1A1P24 KLRK1 UNKL SAR1B U47924.3 RNU6ATAC32P XYLT2 STAT5A LRRC1 ASRGL1 CCDC24 TMEM60 DDX46 CAPRIN1 CORO1B ENSG00000217447 ENSG00000269711 MYO1E MCM10 AC090630.1
INPP5E AL008721.2 ENSG00000250244 MCL1 TREML1 NRDE2 PIK3CG DNAAF11 SEC61B TNFRSF19 AC084871.1 ZNF432 SERBP1 ABLIM3 LXN FBXO48 CHERP PGM1 ZNF525 ARPC5 MUTYH EBF4 HMBS TBXT ENSG00000215811
TTLL4 MICAL3 AC139887.1 ENSG00000105889 SCO1 PHF1 AC079336.1 AC026202.2 DUSP5 ENSG00000279123 C1GALT1 SCAPER CLSTN1 NTAN1 ZNF548 ECSIT AC012358.3 SNORD23 YTHDF1 ENSG00000277809 CD86 TMEM97 CUEDC2 IL6 MIR4497
COMMD4 SYNM SLC27A4 CACNB3 ATP6V1A STARD6 ZFP36 TTI2 ENSG00000248693 ENSG00000202360 EIF2S1 LOC105370532 MICOS10-DT DZIP1 BNIP2 CHD9NB STMN3 ANKH EEF1B2 LTBR ENSG00000259943 TMEM37 ZDHHC14 KLF2-DT RNF122
PCGF2 PIGS TOR1AIP2 ZNRF2 ENSG00000267121 MTND5P11 BIN2 UBA1 ACSF2 TMEM203 THAP4 ENSG00000278863 GCN1 P2RY6 CENPI AQP4-AS1 CMTM5 APOM TNFRSF1A FBXO31 BABAM2 ENSG00000230084 LAT SLC25A16 TRA2B
ENSG00000231544 FGFBP3 DOC2A STX16 TPM3 CERCAM AL137009.1 CSF1R CFAP184 BOLA3 TUBA1C ZNF260 CROCCP3 DEPDC7 SSTR5-AS1 SMIM35 MIR1228 TRAM2-AS1 RNF141 FUS OTUD7B RIOK1 ENSG00000279306 RAD51 SNRNP35
ENSG00000255439 ABCC1 MAP3K7CL CHML AC016257.1 CST3 AL391704.1 AP2S1 ZNF213-AS1 GRIN3B SRGN ANKAR FNDC11 CFAP96 AC130343.2 CDKL5 TLL2 RRAS PSMA3 ONECUT1 ZNF121 BCS1L S100A6 LINC00336 ARL2-SNX15
HCFC1 ENSG00000233259 CDC42SE2 ENSG00000253698 TEX261 AGRN ECI1 ENSG00000279243 CD38 ENSG00000276116 PACRGL SPTLC2 INO80 PDIA4 SNORD3P1 RGMA IRGM CES3 ATP5IF1 LILRB3 RAB44 YPEL5 HOMER2 ENSG00000255539 ZNF143
C8G TNKS ATF7 ENSG00000255093 ENSG00000248903 BLTP3B ACP4 AKAP7 DCAF13 ING5 AKIRIN1 CREG1 SH3GLB2 SLC6A9 MT-TE AC027307.1 ITGA7 LACTB ENSG00000256346 STOM NT5C2 ENSG00000279161 SNORD3D UBXN4 GTF3C1
DEGS2 RAB33B MYO5C PYCR2 VIM MACROD1 LOC124901990 NSMCE1-DT RNASE2 MAPK8IP3 DNAJC25 E2F4 TMSB15B CD74 MRPS31P5 CD19 NCKIPSD CEP192 NALF2 PIGL ENSG00000237092 CFAP53 TTC39C CATSPERQ HAUS5
CYTH4 YIF1A LOC124900372 ENSG00000261416 CEP44 FANCD2 DNAJC3 TOGARAM1 GTF3C2-AS1 SYK C2orf68 HACD3 SACK1A GMPPA KRT17P6 ASB6 MRPL2 HOXA6 ZCCHC10 ORAI1 CDKN2AIP MIRLET7A1 RPP38-DT SAMD8 TRIQK
EGFL7 RNU6-792P ETV2 DIXDC1 PRORSD1P CPNE3 BRK1 ZNF668 JPT1 ENSG00000250129 ENSG00000279617 PHF11 METTL22 ADPRM RNF130 EMP1 PFDN2 TP53TG5 EVC2 F2RL1 ZNF391 ENSG00000225063 AC069185.1 NSUN4 OGG1
PARP3 NOC2LP1 SNORD2 CUL1 KCNJ2 IL6ST SLC43A3 ENSG00000255401 SEL1L3 CLDN1 IQSEC2 AL359649.1 ENSG00000272195 CLCC1 STX5 ENSG00000231304 IGKV1-8 DDB1 KRI1 WRAP53 SPAG1 RPS3A AC012467.1 GNL3 LOC124900609
ARL2 FBXO34 IL21R YTHDC2 ZNF582-DT AL365273.1 PLXNC1 DUSP4 ENSG00000257275 AL121829.2 ENSG00000273184 STAMBP ARHGEF37 MANEAL PCAT7 BTNL9 FOXN3 SIKE1 B3GNT4 AL513327.1 METTL1 DDHD2 S100A5 CCDC166 CLEC4D
MXRA8 ENSG00000259115 ENSG00000275942 PVT1 PNMT CDCA3P1 GATAD1 MIR4710 LOC644909 NEK6 CAMK4 CCDC170 SAILR IL27 ENSG00000227508 MYO18A LOC124902629 AC097713.1 HSD11B1L ARL4D DTD2 CFAP161 AC015802.5 ENSG00000229862 ASF1B
DYNLRB1 MT-ND4 PLCH2 H3C12 LINC02285 SNHG1 PLIN3 ENSG00000246451 DMTN SLC22A11 PPP1R16A SFT2D3 AC044802.2 CASP2 ACAP3 TOR1B LOC117779438 FAM174A NPC1 B4GALT1 BDP1 ENSG00000283233 GATB PTMS B3GALNT2
LINC00471 KIAA1614 KLHL5 SLC25A29 ZNF496 MIR648 ENSG00000260669 PCYT2 CACUL1 CEP41 LOC124907725 GCLM ENSG00000251301 TRBJ2-1 TP53I11 OTULIN-DT MIR4449 AGGF1 TUBB RIPOR1 FAM168A CPT2 MARS2 DLEU1-AS1 ATF7IP
ENSG00000234509 LYRM9 ENSG00000280717 MRGPRE RAD50 ST20 CIB1 ENSG00000233255 PRORP MRPS15 PTDSS2 MIER2 HADHB AL137078.1 APOL2 HTATSF1 DICER1-AS1 OXSM NR2C2AP SSB SCNN1G ENSG00000283270 SHANK1 AC211476.2 RPS6KA1
TP53 RRP7BP ENSG00000274949 STAT4 LTV1 VIM-AS1 UBIAD1 LMO7-AS1 TNFRSF11A ZNF845 GDNF AMER1 ANKS3 TFIP11-DT ZFAT TMX4 ENSG00000267312 ZNF446 LINC01280 ATG12 GRAMD4 LINC01471 PPM1F RPS24 TTF2
BCAR1 LINC01816 SLC35B4 MINDY3 PAGR1 LINC00488 RNA5S12 NGFR-AS1 SHISA5 CFAP74 XPO5 PARP2 ENSG00000239528 MRPS26 FAM89A TMUB1 PRR5 UBA52 TOMM40 RMND1 DNAJB13 FAR1 EVI2B ENSG00000223741 ZDHHC18
UBXN1 SFI1 RIMOC1 TDP1 HIPK1-AS1 LRP10 LOC100505942 AC015912.3 VPS51P1 PSMC6 EXPH5 PSTK CFAP298 GPNMB AC015795.1 CA1 RAB39A UBQLN4 SRSF3 TBC1D8 AC079305.1 RPL36AL PKP4 GPR55 NDST2
RGS5 ENSG00000231392 ENSG00000259060 PSAP CFAP251 PHOSPHO1 FTSJ1 ARHGAP9 ENSG00000182109 ARFGEF1 TWF2 TMEM185A EPC1-AS1 ELN-AS1 ESD LOC115308161 LNC-LBCS ZNF264 SLC25A3 SCARNA16 HID1 FIGNL1 METAP1D ENSG00000177418 AL355075.3
WNK1 KLHL22 CYB5R4 ENSG00000245958 CD63 FEZ2 CDC7 PTPN12 FKTN-AS1 RINT1 BICRAL ENSG00000249852 MIB1 ADCY4 AL133551.1 FPGT-TNNI3K HGH1 ARL1 AC111194.1 SGSH ENSG00000259205 EBNA1BP2 FOXRED1 AC011995.1 H4C13
ATP8A1 AC244034.2 RNA5SP331 H3C9P POLR2H BASP1-AS1 INHBA FAM221A CLN8 RPPH1 ENSG00000235021 MAPK1IP1L NDST1 TINAGL1 THEMIS2 KRT18P55 ABHD10 LPIN2 TRAPPC11 BMAL2 ZNF165 KPNA2 TMEM106A KHNYN HTR5BP
BTK ENSG00000263963 KIF16B IL4R HHATL ENSG00000275448 DIPK2A CROCC2 USPL1 AP001429.1 ZNF445 ADM5 DSCR9 FPGS TXNDC12 BICD1 REXO1 KBTBD7 UPF3B MYG1 C14orf119 AC079171.1 OAS1 EPS8 CKAP5
TNFSF18 MALRD1 PLA2G4C FOLR1 CENPQ CHRNA3 DOK1 UBAC2 IGKV1D-8 RARA-AS1 MRPS7 RAP1GAP KIN ENSG00000260081 MTCO3P47 ROGDI CHKB-DT TMEM63B GIPC3 EXOSC8 LOC101928087 GOPC ENSG00000225779 TXNDC16 EPB41L4A
LOC124909376 LINC02166 PGF IFITM1 BMPR1A COL9A3 MBNL1 LIMS2 NCBP1 SF3B2 AC018730.1 GGPS1 ENSG00000278324 NAB2 SMG1P5 STAM FOXP4-AS1 RBL1 FES ENSG00000220804 ZNF248 ENSG00000253234 AL627171.1 RNF138 ENSG00000224162
ENPP3 S100A9 RTL8A H3C4 SYNE2 ENSG00000235354 KLLN NCOA4 ENSG00000227078 MIR3928 APOOL AMOT FGD3 HDAC4 AC096711.2 RCN3 PRDX4 AC099063.1 ATXN2-AS OASL CENPN RGS12 JAG2 ENSG00000258186 ITGB1-DT
PIEZO1 MIR5588 MS4A3 GPR160 MACC1 CHST11 TAL1 POFUT1 ECHDC1 TBATA ENSG00000258457 TELO2 MAIP1 S100A13 SLC25A20 LIN9 AC011815.1 ZBTB42 AL583722.3 S100A2 DNAJB2 ENSG00000249840 SETX KRTAP5-4 CCDC34
MRPS18C LOH12CR2 AC114776.1 MIR6860 RESF1 ARHGAP20 HDIP1 ENSG00000262660 GADD45G SSBP4 SMARCAL1 IFT80 TMEM50B EEIG2 AHSA2P ENSG00000270344 DENND5A LMBRD2 XPNPEP1 ATP5MJ LOC105371083 RAPGEF5 HUS1 PARVB ENSG00000279805
PQBP1 ENSG00000266101 TRMT11 ABCD2 FBXW4 AL392046.1 ENSG00000262633 SCARF2 BCL3 AC021678.2 GATD1-DT LINC02471 AC064807.3 MIR6819 SSTR2 PSORS1C1 FLJ46284 RANBP3 SDHC NKX3-2 ATXN10 CCNYL1 ZC3H8 BCRP3 CD2AP
ENSG00000255292 C2orf76 FCMR TRAPPC1 ZNF382 FOXC1 PINX1 LYST HSPA4 THOC5 PRDX5 MINDY2 ENO1-AS1 MIMS1 POLE2 TSPAN12 SEC11A ENSG00000254333 MINK1 NGEF ENSG00000270330 FAM222B LINC01852 ENSG00000260537 ATG4B
RNA5SP448 ENSG00000277496 AL049651.2 AC114956.3 HSF2BP LOC105375614 YPEL3-DT RPL27 SAMD4B MIR1258 LCP2 SRC FADD GSDMD TIMM8B ALG10B DDX39A ENSG00000250508 NOAZFP BYSL ENSG00000272734 TSSK3 ENSG00000260342 CTDNEP1 PTGES2
SRD5A3 ZFP14 ZNF439 MTLN PIAS2 BMP8A AC008083.4 RIBC1 EIF2AK3-DT ENSG00000267581 CHMP6 ZNF598 ENSG00000225511 AC025580.3 FGD2 ZNF268 ENSG00000156273 PTPN2 TMEM191A ITGAL OAS2 DCTD ZNF35 FAM178B ULK2
ALG5 ENSG00000272677 MAP3K2-DT SCG5 AC139149.1 RNF121 SKIC3 RNU7-73P TMEM129 ESR2 PAK1 MRPL17 PTK2B SLC24A3 SPTB DARS1-AS1 LRRC24 LYL1 MIR6790 RN7SKP168 CYREN AP4S1 ALKBH7 SMIM26 UTP23
ZNF148 MIR602 RPL41 ENSG00000279035 ENSG00000271335 ENSG00000267001 DHRS4L1 ZNF850 AGFG2 AKT3 TNNI2 KXD1 AC091271.1 RAB5A DMGDH ENSG00000279393 PHF2 RSBN1 AC137590.2 MRPL22 ZFPL1 SRGAP1 HDDC2 TTYH2 LSM14A
FMR1-AS1 MANEA-DT ENSG00000283590 MIR4322 DDR1 Metazoa_SRP ASPSCR1 AGMAT ICAM2 C1orf105 PCOLCE ENSG00000267280 AC092468.1 PLEKHN1 C2CD5 AC010319.3 ADGRF3 AC110285.5 ACAD10 AC093904.1 MTFR2 DNASE1L1 DMWD NHEJ1 RPL34-DT
VAMP4 WDR4 PHAX MT-ND4L COQ9 MTREX FYN MIR1273H ENSG00000223475 RNA5SP478 GSDMC ENSG00000256594 UCN2 GGNBP2 ADAT2 ENSG00000279283 REV3L DENND5B JMJD7 BCL2L1-AS1 AC018541.1 MDM4 CST9 CASP3 IPO11
MT-TG ENSG00000217825 ENSG00000215464 ENSG00000280302 RPL5 ENSG00000255760 AC099524.1 MIR4766 ARRDC1 HOMER3 TRAF6 AC006299.1 DIO3OS LINC01506 NSA2 CCDC134 LOXL1 AL691432.2 DLST ENSG00000280607 STAG1-DT PPP1R35 DGKH DNAJC27 LOC124902923
ACBD3 MIR762 RNF181 SNAI3-AS1 TNRC18 CPD EPHX1 SBF1 C17orf107 COX11 ITGB3 TTC33 FSD1L LINC00661 ENSG00000279048 MIR3190 AC034102.3 MIR3137 LINC00968 AP1B1 DOT1L PABPC1L PANK3 FCHSD2 ENSG00000259580
CCDC15 ENSG00000217786 PLOD3 KIF11 MTA3 TUBGCP2 AVL9 ENSG00000279430 LLPH-DT TMEM161B LINC02273 LOC400627 MIR599 ZFAND2B ST3GAL4 GLYR1 PPP3CA-DT SLC36A4 AL356017.1 ENSG00000224043 FBXO5 ENSG00000236269 SSUH2 SLCO2B1 ENSG00000225253
TMEM271 P2RY11 KLHL14 PLBD1 PRDX3 AC254633.1 COPS5 AC242426.2 SERPINB1 BSCL2 MCM6 LEKR1 SCIMP RNF34 ENSG00000258476 ZNF93 ADAMTS12 SAMD13 TPSG1 DIAPH3 GLP2R PPME1 MCM3 CUTA ENSG00000254860
SLC39A5 C11orf68 MAP2K1 NOL9 ARID1B C1orf53 ENSG00000264187 FANCG DCTN1 RNA5SP96 SYCE3 MIR4655 IGKV3-11 SEPTIN4-AS1 VPS9D1 GCSAML HSD11B1 POPDC1-AS1 AL451085.1 ARSB CCNG2 MILIP KLHL7 NOXA1 MAG
CCDC200 ELP2 ENSG00000215067 PIKFYVE CCPG1 LARS2 MCM9 NEPRO-AS1 ERLIN1 AMN1-AS1 ANKRD27 MYL12B MSLNL PIGW AP5B1 CEP57L1 AC013394.1 KDM4D LEF1-AS1 THYN1 DMXL1 TUBB2A ENSG00000272282 SYCP2 ENSG00000264970
GPRC5D-AS1 C9orf163 DDX59 ENSG00000232504 ENSG00000272853 IRF2BPL PHAF1 MPV17L2 PRSS2 ST7-AS1 LINC02608 SLCO5A1-AS1 GSDMA CD52 DUS1L ANKHD1 TFB1M TCP10L ZFP91 ENSG00000230570 ATP6V1B1-AS1 NUFIP2 FZD3 CAB39L SLC26A11
ENSG00000235013 ZC3H15 ENSG00000281641 SNX11 PUM2 MIR34AHG ATP8B1-AS1 CCDC62 DPM1 AL023881.1 METTL24 LOC105375233 MICAL1 RGS19 MIR3913-1 ABCC5-AS1 PODNL1 PHF20 PRR13 DDX31 RNF24 AC009560.1 AC015712.7 DENND11 FBXO28
ENSG00000248347 RNVU1-7 TTLL6 ANKRD55-AS1 AC074044.1 TTC8 MADD-AS1 MXI1 ENSG00000231547 PANK1 PNRC1 SOCS4 RNASEH2B DHPS APAF1 IFNG-AS1 R3HCC1 APRT COL22A1 LOC105369728 POLR3GL AIF1 DGUOK-AS1 PHKA1 SLC16A9
PSMB7 ATP6V1E2 TFDP2 HIGD1A ENSG00000279040 SULT1B1 AIFM1 MYRIP LIMCH1 CAPZA2 CDAN1 SNORD46 AC123595.2 HDDC3 FNBP4 GART ZNF266 FAM131B LPIN3 ENSG00000231398 AC087280.2 NDUFAF1 ADGRE2 ENSG00000272772 UBL7-DT
BX323046.1 MIR3166 FPR1 CREBBP ENSG00000283352 TMX2 LOC112267897 TNFRSF21 PUS1 AC079949.1 C8orf58 VWA3B ENSG00000260213 GLI4 UTP11 TTLL7 DNAJC10 ATP9B ENSG00000271200 ENSG00000255427 HTD2 ZNF316 FLNC-AS1 CENPT MRPS21
CDC25C AP001972.2 CYTIP TSPOAP1-AS1 TADA2A SIRAL1 SNORD26 GALNT2 SOX15 COX15 ENSG00000276784 ENSG00000232725 MFHAS1 SDF2 NME6 ELL CD300LD POLDIP2 DCBLD2 MROCKI ENTPD2 NBPF1 APEH HJURP AC110058.1
DGAT2-DT RNA5SP146 HEY2-AS1 CCSER2 TMEM51-AS1 LLPH TRABD-AS1 ENSG00000220347 TMCO1 LCK DTNBP1 TOMM5 RNU6-403P DELE1 ENSG00000257800 ENSG00000223799 EED DTX3L SYT1 FAS PRKCH-AS1 CDC37L1 NEXN TIMM10B RIPK1
CREB3 UQCRC1 ENSG00000277108 MPP7 HSPD1 PARP14 ADNP AL356019.1 ZNF341 PPP4C FLJ38576 LOC124900311 FKBP7 EBP LOC124900414 RPS3AP26 CHSY1 MIR199B LOC105370489 ENSG00000214900 SSH3 OTOA ENSG00000248503 PPWD1 RNF169
LINC00682 HERC1 DMTF1 GPATCH2 NOCT RDX HACD1 RNPEP RNU5A-1 MT-TP SETD3 MPZL3 RAB5IF ATP5MK GGTA1 H2BC11 LINC03033 Z93241.1 RTN4 PBRM1 LMNTD2 TMEM38A PREP WDR25 PARD6B
MIR148A TRIM33 CCDC86 PABPN1L ATP1A3 IPO7 MAP4K1 SAMD3 SRRT COPG2 PRX ZNF587 ADGRE3 ENSG00000274922 AGPS ENSG00000243016 RN7SKP92 ACY3 PLCB3 ERBB2 HSPA1B MITF ZNF558 LINC02901 TRAPPC5
CMKLR2 ELOVL5 LNPK GPX4 RPL13AP11 PTRH1 MYO6 ENSG00000229647 ENSG00000260803 AC093010.2 AOAH PIH1D1 ENSG00000226659 ENSG00000271938 ENSG00000279781 CCDC192 PIGH UBE2K ENSG00000253865 ENSG00000176659 CEBPG EIF2B1 CTSV OXSR1 SNORA57
DBNDD1 DNAH10 SPRED2 RELA PCDHGC3 ELOVL7 ODC1 NBR2 VPS13D CAPN10 CLTC ZSWIM6 MAP2K2 BCL9L RPL24 CLDN14-AS1 SMCO4 GPR82 USP48 CISH PRSS22 SRP9 SELENOOLP ENSG00000259738 SPINK2
LMBR1L EWSR1 WIPF1 H2AZ2 AC007601.2 SAFB TOP6BL TCP11L2 ARID5A MIR5680 TUBB2B PTPN23-DT LINC01426 MYEF2 NDUFV1-DT PPP1R13B PRP4K PCSK5 HBS1L ENSG00000279599 MIR3621 ENSG00000279005 TMEM123-DT GRB7 PAPOLA
TMPPE LOC105370103 LINC02521 NUCB2 BICD2 PPM1K KANK1 ENSG00000258101 ENSG00000263063 CAMK1 ENSG00000256407 C8orf82 AC242426.3 VEGFA ENSG00000281741 LINGO4 ENSG00000279840 AC063962.1 KBTBD11-AS1 MEX3C ZNF829 MRPL46 LYPLAL1 BAMBI ENSG00000237380
LANCL2 WDR3 ENSG00000242244 ENSG00000271380 ETNK1-DT LOC124900476 MRPL3 SMIM19 ENSG00000256725 SLF1 CADM2 TBC1D22B LOC105371824 AL158832.1 ISG20L2 ENSG00000244513 ATXN7L1 ZNF773 SNX14 AC010654.1 SNORD118 ZNF843 GPLD1 ENSG00000254271 RP9
ENSG00000283635 KIAA0825 MAP3K7 CUX1 SHKBP1 LRP6 MRPL4 RBM10 ENSG00000282870 ABLIM2 CFAP36 TLE6 ZEB2-AS1 USP37 ENSG00000226200 AC011491.3 ARFGAP3 TRIM36 EOLA2-DT SSR1 REEP4 CNDP2 RNMT ISCA2 MIR591
AL161638.2 KCTD18 PNMA5 ARL4A BUD13 RPL7 DGLUCY AL512506.1 CLTB AC126763.1 ENSG00000228291 ITGB8 TRIM37 ENSG00000271576 TM7SF2 AL136172.1 AC008667.1 UNKL-AS1 ENSG00000242337 ZNF460 SIRPG NECAB3 AC131971.1 OPA3 ANKS1A
AC051619.6 SHPRH TRAJ42 WEE1 CHEK1 FOXN2 AC100830.2 MIR3199-2 GNG4 AC074212.1 FAM53A L34079.3 ENSG00000227038 UPK2 ZAR1L CD46P1 NFATC1 PTPN11 ZNF18 KCTD5 DNAAF5 LOC124902453 MIR3153 FZD2 AL359636.1
SAG B3GNT2 ZNF28 ENSG00000261202 RNU4ATAC ATP6AP1-DT AC074327.1 SMYD2 KLHL17 ENSG00000240875 RPS6KB1 ZNF397 SLC25A25 CCDC171 TOP2A COG3 SYTL3 ZNF880 CRPPA EFTUD2 FBXO36 ADA2 ATAD3A EEF1A1P23 BLTP3A
DBIL5P ERMARD MIF4GD ENSG00000248682 HPCAL4 EIF4ENIF1 NUP85 NFKBID AC040169.3 BRICD5 ENSG00000224311 HDGFL3 CYB561 AC093904.4 NEDD9 CNOT7 PGM3 PLSCR3 LMBR1 SERINC3 POLI CAMTA2 MSL1 SLC38A2-AS1 KBTBD6
ZDHHC2 AC015813.1 ENSG00000244061 SLC12A5-AS1 PER1 ARL2BP PRKCZ GPER1 CIP2A PIBF1 PHF20L1 QKI DPF3 ENSG00000238290 HECW2-AS1 TRAJ17 FGF9 DHX15 DPF1 GZMOP FDPS CMTM3 POLD3 TRIM59 BRD3
CTPS2 GALR3 ABHD1 SNX20 ENSG00000229758 LINC02454 WDPCP NELFE ESCO2 ANLN EXOG SH3GLB1 ENSG00000270435 AL512598.1 SMC1A ENSG00000251003 USP24 KCTD20 EMP3 RAB5B CEP68 RNVU1-23 PRND CTSC KCTD2
MDC1 SRPK1 ATP1B3 AC009403.2 AC104564.2 RPTOR PRRT3-AS1 CES2 KISS1R ZNF687-AS1 ZNF789 LRRC56 MIR2113HG CLNK CPNE8 ADHFE1 MT-ND6 ENSG00000280014 B3GLCT LOC124903372 ACD AL049541.1 CXCR5 CCDC47 RBM42
PPP1R14B-AS1 COMMD10 MYO10 PLD4 SCAF11 KRTAP10-8 ENSG00000279372 GXYLT1 VIRMA NCF4 RNU6-849P DAP AL132801.1 SORL1-AS1 ZBTB45 ENSG00000205622 CEBPZOS AC080038.2 KCNK6 SH2D4B TNFRSF13C BZW2 CDH23 GABARAPL2 ENSG00000280852
NFATC3 LINC03013 APELA AC011445.1 ENSG00000213707 QTGAL AC090286.1 ENSG00000250264 ECI2 DBF4B RBMX2 IRF2BP2 KIF21B ADPRH KDM4A WDR59 MCFD2 ENSG00000279257 AC244197.2 SSU72-AS1 ARHGAP21 LRRC8D CFAP206 REEP6 XPC
GIPC1 ENSG00000281490 FAM107B MEIOSIN RRAGC-DT TAF1D CLIC5 DDX60L KCNK13 ENSG00000248161 PYCR3 ITGB2-AS1 ENSG00000236182 ABCD4 SLC25A34 ENSG00000277466 RHOT2 GTF2H5 AL365356.3 ITPRID2 TMEM164 FAM171A1 ZNF383 RPS6KC1 EFCAB14
ENSG00000273654 AGPAT5 TUSC2 TEKT1 ESCO1 YWHAH TUT4 AL035420.3 AC108463.2 UBQLN1 TIMM13 CYLD-AS1 DDB2 LOC100130731 PLEKHF2 LRPAP1 LOC101928392 ENSG00000254091 NIT1 ENSG00000240063 RHOXF1P1 RPL21P122 KLRD1 ENSG00000237004 CDPF1
FSIP1 FXYD5 AL139420.2 THOC7 ZSWIM7 AC117394.2 GON7 KLF16 TANC1 ZNF518B IQCB1 PABPC4 FAIM CLOCK EPB41 ZFX-AS1 SPRYD3 PDPR2P DNTTIP2 SCAMP2 EMC10 ARMC5 ENSG00000238063 ENSG00000203709 CYP2E1
TESC DNMT1 ITPKB FBH1 GSTA9P TAGAP-AS1 LOC101929538 ENSG00000242736 FASTKD4 DBT NMRK1 PARP6 AC108058.1 AL353803.4 FARS2 MIR4487 ENSG00000250711 LINC01149 ENSG00000280252 CLU ZNRD2 SORBS3 PTAR1 EPOP ZDHHC3
WBP2NL PVR ZNF586 RMRP IRF9 IRAG1-AS1 TMEM43 ITGA3 LTBP3 TBC1D12 LINC01159 AP1G2 HSPB1 CNIH4 YAE1-DT NRROS RN7SL628P PITPNA-AS1 GRIK1-AS3 FAM199X FAM86DP BUD23 UBXN6 WDR81 PWWP2A
RNU6ATAC UTP15 ENSG00000249240 WASL ENSG00000218502 ENSG00000227492 APP-DT LRRC34 IGLV4-69 PIK3CD-AS1 NAXD-AS1 ARSK CALB2 CFAP210 VIPAS39 SNORA17A GUSBP1 AC103724.3 PRMT5-DT RPL26L1-AS1 DHX40 SAP130 TSPAN33 ENSG00000279281 ENSG00000253924
SYNGR2 PRKAB1 ENSG00000227710 ENSG00000245261 RNF220 R3HDM2 FGR ENSG00000230980 GOT1 MT-ND1 ADGRD1 ENSG00000271022 BET1L DCAF1 C16orf95-DT AC120024.1 RPL26P29 ZBTB18 RASGRF1 RPS27A ENSG00000271361 PTGES3L-AARSD1 CAMKMT DIAPH1 RAB8B
CD300C CARD14 DNASE1L3 IRF1 ENSG00000255507 CTB-30L5.1 STK4 ZNF672 SLC35B1 MCRS1 FGF13-AS1 GSS PAQR4 PLCL2 RPS21-DT KAT7 DTWD2 IFRD1 AC007881.2 SBNO1 ENSG00000274430 NDRG1 HADHA RNU6-797P SNUPN
SERTAD3-AS1 REXO2 AC008608.2 RN7SKP127 ADRM1 ATP4A AC026124.2 ENSG00000269107 EPRS1 IGHV3-65 MIRLET7A1HG ARHGEF12 AKAP5 CEMIP AC005224.1 AC114489.1 MORN2 TBC1D15 ENSG00000244300 DHRS12 AC104472.1 SPTLC1 FTL STXBP1 MYOM3
ENSG00000245281 IQCC LINC01013 ATP6V1G1P5 RPS9 PRKAA1 RNASEH1-DT BAHCC1 SPAST FLJ30679 AKR7A2 AL136307.1 RDH14 ENSG00000200084 RPL34 CTNNA1-AS1 SMAP2 ACAT2 ATP7A SP110 HSPB6 NPRL3 ENSG00000272104 LINC02369 C16orf46
CARNS1 KDF1 TRCR1 ARPC1B AP003354.2 DGCR2 LRRC23 BLOC1S3 AGO4 DLGAP4-AS1 ENSG00000279121 ITK SLC16A14 TAFA2 RNU6ATAC31P SERPINB9 WDR26 INTS1 AC138123.1 SIX4 RHBDD1 ATF5 TPR ZGPAT JPT2
TMEM9 VASP STPG2 AC027682.6 HEXA TRPC6P5 EXOC7 CDC42BPG MPST ENSG00000261611 ENPP7 FAM229A NEXMIF RPSAP31 SMG7 SEC61G AL137779.1 AJAP1 R3HCC1L NEU3 COPS2 ZNF443 CHORDC1 ISG15 MIER3
SPN GCSAM RPL23AP5 CLDN6 STK16 TMEM109-DT PSAT1 DCST2 CLN8-AS1 CHP1 GID4 SCARB2 RNASEK DHX9 ADAD2 ENSG00000244086 UBA6 AL138831.1 GPRC5C MIGA2 RFX3 LOC105376034 UQCRC2 ENSG00000281760 ENSG00000221990
NTN4 AC092422.1 TPD52L2

Factor: TCF3 (transcription factor 3)
